Organism: Caenorhabditis elegans
Source: WormEnrichr
Each entry lists genes annotated to a Gene Ontology molecular function.

calcium-transporting ATPase activity (GO:0005388): mca-1, mca-2, pmr-1, sca-1, mca-3
guanosine-diphosphatase activity (GO:0004382): mig-23, apy-1, ntp-1, ZK563.7, uda-1
uridine-diphosphatase activity (GO:0045134): mig-23, apy-1, ntp-1, ZK563.7, uda-1
Wnt-activated receptor activity (GO:0042813): F14B4.1, sfrp-1, lin-17, mom-5, rme-2, cfz-2, mig-1
potassium channel regulator activity (GO:0015459): mps-2, mps-3, mps-4, mps-1, sup-10, unc-93
four-way junction DNA binding (GO:0000400): msh-2, wrn-1, gen-1, xpg-1, rad-51, him-6, msh-6
copper ion binding (GO:0005507): sod-1, sod-4, sod-5, F35G12.7, tbh-1, mtl-1
succinate transmembrane transporter activity (GO:0015141): slc-25A10, B0285.6, nac-1, nac-3, nac-2
1-phosphatidylinositol binding (GO:0005545): unc-11, nex-2, nex-1, nex-3, F22G12.4
RNA polymerase II transcription corepressor activity (GO:0001106): egl-27, unc-37, sma-9, sin-3, pos-1, uri-1, pag-3, unc-130
DNA polymerase binding (GO:0070182): fcd-2, cdt-1, rtel-1, pcn-1, fnci-1
RNA polymerase II distal enhancer sequence-specific DNA binding (GO:0000980): tra-1, ztf-17, peb-1, egl-5, nfyb-1
protein serine/threonine phosphatase inhibitor activity (GO:0004865): ZK945.8, F55C10.5, rcan-1, C07H6.2, sut-6
RNA-DNA hybrid ribonuclease activity (GO:0004523): T09F3.5, rnh-1.1, crn-1, rnh-2, rnh-1.0, K12D12.5, rnh-1.3
RNA-directed 5'-3' RNA polymerase activity (GO:0003968): rrf-3, rrf-2, rrf-1, elpc-1, ego-1
nucleotidyltransferase activity (GO:0016779): rrf-1, moc-3, Y48C3A.18, nrps-1, pnpt-1, hint-3
calcium-activated potassium channel activity (GO:0015269): kcnl-4, kcnl-1, kcnl-3, kcnl-2, slo-2, slo-1
outward rectifier potassium channel activity (GO:0015271): unc-58, twk-18, slo-2, slo-1, shl-1
RNA polymerase II transcription coactivator activity (GO:0001105): aptf-3, sna-1, aptf-4, sma-9, mdt-6, C18B2.4, wbp-2
protein phosphatase 2A binding (GO:0051721): smg-5, smg-2, B0464.9, ppfr-4, lem-4, rsa-1
ceramide cholinephosphotransferase activity (GO:0047493): F53B1.2, sms-3, sms-2, sms-1, sms-5
sphingomyelin synthase activity (GO:0033188): F53B1.2, sms-3, sms-2, sms-1, sms-5
channel activity (GO:0015267): spp-12, aqp-7, spp-5, aqp-1, timm-23, aqp-3, Y73E7A.8, spp-1
calcium channel regulator activity (GO:0005246): Y52B11A.4, F32D8.15, inx-19, unc-36, stim-1, stn-1, tag-180, nsy-4
2 iron, 2 sulfur cluster binding (GO:0051537): iscu-1, sdhb-1, Y54G11A.9, Y39B6A.3, frh-1
Rho guanyl-nucleotide exchange factor activity (GO:0005089): eps-8, unc-89, tiam-1, osg-1, dnbp-1, rhgf-2, unc-73
potassium ion symporter activity (GO:0022820): kcc-3, nkcc-1, F10E7.9, B0303.11, T04B8.5, kcc-1, kcc-2
intracellular cGMP activated cation channel activity (GO:0005223): tax-4, cng-2, cng-3, cng-1, che-6, tax-2
intracellular cAMP activated cation channel activity (GO:0005222): tax-4, cng-2, cng-3, cng-1, che-6, tax-2
cGMP binding (GO:0030553): tax-4, cng-2, cng-3, cng-1, che-6, tax-2
calcium-dependent cysteine-type endopeptidase activity (GO:0004198): clp-7, clp-4, clp-3, clp-6, tra-3, clp-1
calcium-dependent protein serine/threonine kinase activity (GO:0009931): pkc-2, unc-43, mak-2, mak-1, mnk-1
ephrin receptor binding (GO:0046875): vab-2, vpr-1, efn-4, efn-3, efn-2
ATP-dependent 3'-5' DNA helicase activity (GO:0043140): rcq-5, Y54E2A.4, K02F3.12, wrn-1, rha-1, him-6
5'-3' exonuclease activity (GO:0008409): eol-1, pot-2, mrt-1, xrn-2, cpsf-3, polq-1, fan-1
methylated histone binding (GO:0035064): zfp-1, rbr-2, jmjd-2, cec-4, rrp-8, msh-6
cysteine synthase activity (GO:0004124): cbs-1, cbs-2, cysl-3, cysl-4, cysl-1, cysl-2
single-stranded telomeric DNA binding (GO:0043047): pot-1, pot-2, mre-11, rpa-1, rpa-2, rad-50
phosphatidate phosphatase activity (GO:0008195): plpp-1.1, plpp-1.2, plpr-1, plpp-1.3, lpin-1
glutamate receptor binding (GO:0035254): dlg-1, let-413, usp-46, F23C8.13, mics-1, magi-1

Collection: GO Molecular Function 2018
